# C1orf115

Organism: Homo sapiens
Source: miEAA, miRTarBase mature

microRNAs (39):
- hsa-miR-1236-3p
- hsa-miR-197-3p
- hsa-miR-3120-3p
- hsa-miR-3125
- hsa-miR-3152-5p
- hsa-miR-3529-5p
- hsa-miR-379-5p
- hsa-miR-3909
- hsa-miR-3916
- hsa-miR-4428
- hsa-miR-4451
- hsa-miR-4476
- hsa-miR-4520-3p
- hsa-miR-4533
- hsa-miR-4536-5p
- hsa-miR-4638-3p
- hsa-miR-4650-3p
- hsa-miR-4683
- hsa-miR-4768-5p
- hsa-miR-542-5p
- hsa-miR-545-3p
- hsa-miR-587
- hsa-miR-6515-3p
- hsa-miR-6777-5p
- hsa-miR-6817-3p
- hsa-miR-6833-3p
- hsa-miR-6836-3p
- hsa-miR-6852-3p
- hsa-miR-6859-5p
- hsa-miR-6873-3p
- hsa-miR-6876-5p
- hsa-miR-6881-3p
- hsa-miR-6888-5p
- hsa-miR-6889-5p
- hsa-miR-7110-3p
- hsa-miR-759
- hsa-miR-877-3p
- hsa-miR-877-5p
- hsa-miR-942-5p
